Organism: Homo sapiens
Source: Enrichr library Rummagene signatures
Set type: gene sets mined from supplementary tables of open-access papers
Resource: https://rummagene.com/

Labelled up (95):
ACSM2A, ACSM2B, APOBEC2, BCAS1, BTBD8, C1S, CATSPER3, CBLN3, CITED2, CPA6, DACH1, DCLK3, DIRAS2, DUSP1, FMO3, FOS, G0S2, GARIN1A, GFI1B, GLDN, H1-2, H1-3, H1-4, H1-5, H2AC18,
H2AC19, H2AC4, H2AC8, H2BC11, H2BC18, H2BC26, H2BC5, H3C13, H3C14, H3C15, H4C1, H4C11, H4C12, H4C13, H4C14, H4C15, H4C16, H4C2, H4C3, H4C4, H4C5, H4C6, H4C8, H4C9, HABP2,
HEPACAM2, HES1, HOXA9, HSPA1A, HSPA1B, IFIT1, IFIT1B, IL27, ITIH2, JUN, LYRM9, LZTS1, MALRD1, MAP3K12, MEMO1, MMP11, MYBPHL, PCDHB16, PCED1B, PCK1, PCYT1B, PDK4, PIF1, PIM1, PLSCR5,
POPDC3, PPY, PRSS1, PRSS2, PRSS3, PRSS3P2, RARB, RBM43, RGMA, RUMY1, RUMY2, RUMY3, RUMY4, SERPINA3, SLC30A10, TCF24, TEX29, TMPRSS9, TXNIP, ZFP36L2

Gene list: PMC4548914-12866 2015 508 MOESM1 ESM.xlsx-GLU Vs LAC GLU up-Associated Gene Name
Study: PMC4548914
